protein lipoylation
Homo sapiens, Gene Ontology annotations

The lipoylation of peptidyl-lysine to form peptidyl-N6-lipoyl-L-lysine.

Identifier: GO:0009249
Synonyms: peptidyl-lysine lipoylation; protein-lipoic acid cofactor linkage
Parent terms: is a peptidyl-lysine modification; is a protein maturation
Aspect: biological process
Evidence codes: IEA electronic annotation; IMP mutant phenotype; TAS traceable author statement

Genes annotated directly (5):
- NDUFAB1 (NADH:ubiquinone oxidoreductase subunit AB1): involved in, IMP PMID:21846720
- LIPT2 (lipoyl(octanoyl) transferase 2): involved in, IMP PMID:28757203; TAS; IEA
- NNAT (neuronatin): involved in, TAS PMID:8813377
- LIPT1 (lipoyltransferase 1): involved in, TAS; IEA
- LIAS (lipoic acid synthetase): involved in, IEA
